GO term: exon-exon junction subcomplex mago-y14
Species: Schizosaccharomyces pombe
Database: Gene Ontology annotations
Description: Component of the core exon-exon-junction complex (EJC). Fairly conserved in eukaryotes; in Drosophila, consists of the Mago and Y14 (tsunagi) gene products. Important for coupling nuclear and cytoplasmic events in gene expression. Inhibits the ATPase activity of eIF4AIII (Q9VHS8) to ensure a stable association of the EJC core with the mRNA.
Identifier: GO:1990501
Synonyms: exon junction subcomplex MAGOH-Y14; MGN-RBM8A complex
Parent terms: is a exon-exon junction complex; is a ATPase inhibitor complex
Aspect: cellular component
Evidence codes: IBA biological aspect of ancestor

Genes annotated directly (1):
- mnh1 (protein mago nashi): part of, IBA
